GJA1
Homo sapiens, Harmonizome dataset Pathway Commons Protein-Protein Interactions

gap junction protein, alpha 1, 43kDa. This gene is a member of the connexin gene family. The encoded protein is a component of gap junctions, which are composed of arrays of intercellular channels that provide a route for the diffusion of low molecular weight materials from cell to cell. The encoded protein is the major protein of gap junctions in the heart that are thought to have a crucial role in the synchronized contraction of the heart and in embryonic development. A related intronless pseudogene has been mapped to chromosome 5. Mutations in this gene have been associated with oculodentodigital dysplasia, autosomal recessive craniometaphyseal dysplasia and heart malformations. [provided by RefSeq, May 2014] (NCBI Entrez Gene Database, 2697)

Link: http://www.ncbi.nlm.nih.gov/gene/2697
Set type: interacting protein
Association: protein-protein associations from low-throughput or high-throughput protein-protein interaction data
Measurement: association by data aggregation

Genes (38):
- CAV1 (caveolin 1)
- CCN3 (cellular communication network factor 3)
- CDH2 (cadherin 2)
- CNST (consortin, connexin sorting protein)
- CSK (C-terminal Src kinase)
- CSNK1D (casein kinase 1 delta)
- CTNNA1 (catenin alpha 1)
- CTNNB1 (catenin beta 1)
- CTNND1 (catenin delta 1)
- DCTN1 (dynactin subunit 1)
- DSC2 (desmocollin 2)
- EPS15 (epidermal growth factor receptor pathway substrate 15)
- GJA3 (gap junction protein alpha 3)
- GJA5 (gap junction protein alpha 5)
- GJC1 (gap junction protein gamma 1)
- HGS (hepatocyte growth factor-regulated tyrosine kinase substrate)
- JUP (junction plakoglobin)
- MAPK1 (mitogen-activated protein kinase 1)
- MAPK14 (mitogen-activated protein kinase 14)
- MAPK3 (mitogen-activated protein kinase 3)
- MAPK7 (mitogen-activated protein kinase 7)
- MAPRE1 (microtubule associated protein RP/EB family member 1)
- NEDD4 (NEDD4 E3 ubiquitin protein ligase)
- PRKCA (protein kinase C alpha)
- PRKCB (protein kinase C beta)
- PRKCE (protein kinase C epsilon)
- PRKCG (protein kinase C gamma)
- PSMD2 (proteasome 26S subunit ubiquitin receptor, non-ATPase 2)
- PSMD4 (proteasome 26S subunit ubiquitin receptor, non-ATPase 4)
- S100A1 (S100 calcium binding protein A1)
- SGSM3 (small G protein signaling modulator 3)
- SRC (SRC proto-oncogene, non-receptor tyrosine kinase)
- STAMBP (STAM binding protein)
- TFCP2 (transcription factor CP2)
- TJP1 (tight junction protein 1)
- TSG101 (tumor susceptibility 101)
- UBC (ubiquitin C)
- UBQLN4 (ubiquilin 4)
